Organism: Mus musculus
Source: miEAA, miRWalk Pathways mature

microRNAs (23):
mmu-miR-122-5p, mmu-miR-124-3p, mmu-miR-136-5p, mmu-miR-142a-3p, mmu-miR-143-3p, mmu-miR-146a-5p, mmu-miR-149-5p, mmu-miR-15a-5p, mmu-miR-17-5p, mmu-miR-181a-5p, mmu-miR-223-3p, mmu-miR-26a-5p, mmu-miR-301b-3p, mmu-miR-30e-5p, mmu-miR-324-3p, mmu-miR-340-5p, mmu-miR-34a-5p, mmu-miR-362-5p, mmu-miR-425-5p, mmu-miR-541-5p, mmu-miR-7578, mmu-miR-758-3p, mmu-miR-9-5p

microRNA set: mmu05020 Prion diseases
